# mannosidase activity

Organism: Drosophila melanogaster
Source: Gene Ontology annotations
Aspect: molecular function
Evidence codes: IDA direct assay; IEA electronic annotation

Catalysis of the hydrolysis of mannosyl compounds, substances containing a group derived from a cyclic form of mannose or a mannose derivative.

Genes annotated directly (2):
- alpha-Man-IIa (alpha-Mannosidase class II a): enables, IDA PMID:21804530
- alpha-Man-IIb (alpha-Mannosidase class II b): enables, IEA

Further genes annotated to more specific terms (13):
alpha-Man-Ia, LManII, beta-Man, alpha-Man-Ic, alpha-Man-Ib, LManV, LManI, CG14015, Edem2, Edem1, LManIV, LManVI, LManIII

Identifier: GO:0015923
Parent terms: is a hydrolase activity, hydrolyzing O-glycosyl compounds
Child terms with annotated genes: alpha-mannosidase activity (14); beta-mannosidase activity (1)
